# bell stage tooth

Organism: Mus musculus
Source: Alliance of Genome Resources curated wild-type expression
Aspect: anatomical structure

Genes expressed here (60):
- Atf6 (activating transcription factor 6): (TS24, RNA in situ) PMID:32758541; (TS24, RT-PCR) PMID:32758541
- Bmp2 (bone morphogenetic protein 2): (TS25, immunohistochemistry) PMID:14688221
- Bmp4 (bone morphogenetic protein 4): (TS25, immunohistochemistry) PMID:14688221
- Bmpr2 (bone morphogenetic protein receptor type 2): (TS24, RNA in situ) PMID:36675162; (TS23, RNA in situ) PMID:36675162
- Casp7 (caspase 7): (TS25, immunohistochemistry) PMID:23713787
- Ccn2 (cellular communication network factor 2): (TS24, immunohistochemistry) PMID:28825193
- Cdc42 (cell division cycle 42): (TS27, immunohistochemistry) PMID:29684584
- Cpne7 (copine VII): (TS26, immunohistochemistry) PMID:30863901; (TS26, RNA in situ) PMID:30863901
- Dlx2 (distal-less homeobox 2): (TS25, immunohistochemistry) PMID:7554927
- Dnaja1 (DnaJ heat shock protein family (Hsp40) member A1): (TS25, RNA in situ) PMID:12495215; (TS26, RNA in situ) PMID:12495215
- Eif2ak3 (eukaryotic translation initiation factor 2 alpha kinase 3): (TS24, RNA in situ) PMID:32758541; (TS24, RT-PCR) PMID:32758541
- Ern1 (endoplasmic reticulum to nucleus signalling 1): (TS24, RNA in situ) PMID:32758541; (TS24, RT-PCR) PMID:32758541
- Fam20c (FAM20C, golgi associated secretory pathway kinase): (TS24, RNA in situ) PMID:20644212; (TS24, immunohistochemistry) PMID:20644212
- Fgf20 (fibroblast growth factor 20): (TS24, RNA in situ) PMID:22833125
- Fgf4 (fibroblast growth factor 4): (TS25, RNA in situ) PMID:12591596
- Hsp90aa1 (heat shock protein 90, alpha (cytosolic), class A member 1): (TS26, RNA in situ) PMID:12495215; (TS25, RNA in situ) PMID:12495215
- Hspa8 (heat shock protein family A (Hsp70) member 8): (TS26, RNA in situ) PMID:12495215; (TS25, RNA in situ) PMID:12495215
- Itga6 (integrin alpha 6): (TS24, RNA in situ) PMID:8834471; (TS24, immunohistochemistry) PMID:8834471
- Itgb4 (integrin beta 4): (TS24, RNA in situ) PMID:8834471; (TS23, immunohistochemistry) PMID:8834471
- Jag2 (jagged 2): (TS26, RNA in situ) PMID:37330998
- Kctd1 (potassium channel tetramerisation domain containing 1): (TS25, RNA in situ) PMID:33460639
- Mapk1 (mitogen-activated protein kinase 1): (TS24, immunohistochemistry) PMID:28825193
- Mapk3 (mitogen-activated protein kinase 3): (TS24, immunohistochemistry) PMID:28825193
- Mdk (midkine): (TS26, immunohistochemistry) PMID:7698992
- Mki67 (antigen identified by monoclonal antibody Ki 67): (TS24, immunohistochemistry) PMID:26318014
- Nkx2-3 (NK2 homeobox 3): (TS24, immunohistochemistry) PMID:30089653
- Notch1 (notch 1): (TS26, RNA in situ) PMID:37330998
- Notch2 (notch 2): (TS26, RNA in situ) PMID:37330998
- Nrp1 (neuropilin 1): (TS24, RNA in situ) PMID:11231073; (TS26, RNA in situ) PMID:11231073
- Nrp2 (neuropilin 2): (TS24, RNA in situ) PMID:11231073; (TS26, RNA in situ) PMID:11231073
- Ntn3 (netrin 3): (TS26, RNA in situ) PMID:12889066
- Postn (periostin, osteoblast specific factor): (TS25, immunohistochemistry) PMID:15386274
- Ppp3ca (protein phosphatase 3, catalytic subunit, alpha isoform): (TS26, immunohistochemistry) PMID:22984995; (TS23, RNA in situ) PMID:22984995
- Ppp3cb (protein phosphatase 3, catalytic subunit, beta isoform): (TS23, RNA in situ) PMID:22984995; (TS26, immunohistochemistry) PMID:22984995
- Ppp3r1 (protein phosphatase 3, regulatory subunit B, alpha isoform (calcineurin B, type I)): (TS23, RNA in situ) PMID:22984995; (TS26, immunohistochemistry) PMID:22984995
- Prph (peripherin): (TS26, immunohistochemistry) PMID:15604101; (TS24, immunohistochemistry) PMID:15604101
- Rapgef5 (Rap guanine nucleotide exchange factor (GEF) 5): (TS24, RNA in situ) PMID:31163262
- Robo1 (roundabout guidance receptor 1): (TS24, RNA in situ) PMID:11520671; (TS26, RNA in situ) PMID:11520671
- Robo2 (roundabout guidance receptor 2): (TS26, RNA in situ) PMID:11520671; (TS24, RNA in situ) PMID:11520671
- Sema3a (sema domain, immunoglobulin domain (Ig), short basic domain, secreted, (semaphorin) 3A): (TS24, RNA in situ) PMID:11231073; (TS26, RNA in situ) PMID:15604101; 1 more
- Sema3c (sema domain, immunoglobulin domain (Ig), short basic domain, secreted, (semaphorin) 3C): (TS24, RNA in situ) PMID:11231073; (TS26, RNA in situ) PMID:11231073
- Sema3f (sema domain, immunoglobulin domain (Ig), short basic domain, secreted, (semaphorin) 3F): (TS26, RNA in situ) PMID:11231073; (TS24, RNA in situ) PMID:11231073
- Set (SET nuclear proto-oncogene): (TS25, RNA in situ) PMID:11931383; (TS26, RNA in situ) PMID:11931383
- Shh (sonic hedgehog signaling molecule): (TS25, RNA in situ) PMID:8579575
- Slc10a7 (solute carrier family 10 (sodium/bile acid cotransporter family), member 7): (TS24, RNA in situ) PMID:31191616
- Slit1 (slit guidance ligand 1): (TS24, RNA in situ) PMID:11520671; (TS26, RNA in situ) PMID:11520671
- Slit2 (slit guidance ligand 2): (TS24, RNA in situ) PMID:11520671; (TS26, RNA in situ) PMID:11520671
- Slit3 (slit guidance ligand 3): (TS24, RNA in situ) PMID:11520671; (TS26, RNA in situ) PMID:11520671
- Smad2 (SMAD family member 2): (TS24, immunohistochemistry) PMID:28825193
- Smad3 (SMAD family member 3): (TS24, immunohistochemistry) PMID:28825193
- Tead1 (TEA domain family member 1): (TS25, immunohistochemistry) PMID:33984529
- Tfap2a (transcription factor AP-2, alpha): (TS25, RNA in situ) PMID:33460639
- Tfap2b (transcription factor AP-2 beta): (TS25, RNA in situ) PMID:33460639
- Tgfb1 (transforming growth factor, beta 1): (TS24, immunohistochemistry) PMID:28825193
- Tnfrsf19 (tumor necrosis factor receptor superfamily, member 19): (TS25, RNA in situ) PMID:12972005
- Vwde (von Willebrand factor D and EGF domains): (TS26, RNA in situ) PMID:34957547
- Wif1 (Wnt inhibitory factor 1): (TS24, RNA in situ) PMID:25893927; (TS24, immunohistochemistry) PMID:25893927
- Xbp1 (X-box binding protein 1): (TS24, RT-PCR) PMID:32758541; (TS24, RNA in situ) PMID:32758541
- Yap1 (yes-associated protein 1): (TS24, immunohistochemistry) PMID:26318014
- Yeats4 (YEATS domain containing 4): (TS25, RNA in situ) PMID:33460639

Further genes annotated to more specific terms (45):
Becn1, Cnbp, Dusp10, Ehmt2, Emx2, Ets1, Etv5, Fhl2, Foxb1, Foxc1, Foxj1, Fubp1, Hey2, Hgf, Hmga2, Hnrnpab, Hnrnpr, Hoxb6, Hoxc12, Hsp90ab1, Lin28a, Lin28b, Lsm4, Map1lc3a, Mcm2,
Mcm5, Mcm7, Mid1, Mxi1, Nell1, Nucleolin, Pa2g4, Pcna, Pitx1, Pitx3, Rps10, Sdc4, Sox2, Taf10, Tmsb10, Tmsb4x, Vcan, Wnt10b, Ybx3, Zfp36l1

Identifier: EMAPA:36742
Parent terms: is a tooth
Child terms with annotated genes: early bell stage tooth (45); mid bell stage tooth (1); late bell stage tooth (33)
